Kupffer Cell Liver Mouse
Mus musculus, Enrichr library CellMarker 2024

Set type: marker genes of a cell type
Resource: http://bio-bigdata.hrbmu.edu.cn/CellMarker/

Genes (12):
- Timd4 (T cell immunoglobulin and mucin domain containing 4)
- Irf7 (interferon regulatory factor 7)
- C1qc (complement component 1, q subcomponent, C chain)
- Cd68 (CD68 antigen)
- Clec4f (C-type lectin domain family 4, member f)
- FCGR1A
- Spic (Spi-C transcription factor (Spi-1/PU.1 related))
- C1qa (complement component 1, q subcomponent, alpha polypeptide)
- Vsig4 (V-set and immunoglobulin domain containing 4)
- Csf1r (colony stimulating factor 1 receptor)
- Mrc1 (mannose receptor, C type 1)
- Cd5l (CD5 antigen-like)
